Organism: Mus musculus
Source: miEAA, GO Annotations indirect mature

microRNAs (7):
- mmu-miR-1905
- mmu-miR-1953
- mmu-miR-203-3p
- mmu-miR-3075-5p
- mmu-miR-324-3p
- mmu-miR-345-5p
- mmu-miR-541-5p

microRNA set: positive regulation of nucleic acid-templated transcription (GO:1903508)
